# PMC2761008__F2

Organism: Homo sapiens
Source: Harmonizome dataset PFOCR Pathway Figure Associations 2024
Set type: pathway
Association: protein-pathway associations extracted from figures in published literature
Measurement: association by literature curation

Minimum spanning tree of the network associated with cancer pathway genes (Pathway Figure Optical Character Recognition, )

Genes (50):
- ACTG2 (actin gamma 2, smooth muscle)
- APP (amyloid beta precursor protein)
- ATM (ATM serine/threonine kinase)
- BCL2 (BCL2 apoptosis regulator)
- CCNE2 (cyclin E2)
- CCNI (cyclin I)
- CDC7 (cell division cycle 7)
- CDK2 (cyclin dependent kinase 2)
- CTSB (cathepsin B)
- CTSD (cathepsin D)
- CTSH (cathepsin H)
- DDB2 (damage specific DNA binding protein 2)
- DGKZ (diacylglycerol kinase zeta)
- GHR (growth hormone receptor)
- GLUL (glutamate-ammonia ligase)
- GRB2 (growth factor receptor bound protein 2)
- HBEGF (heparin binding EGF like growth factor)
- ID4 (inhibitor of DNA binding 4)
- JAK2 (Janus kinase 2)
- KPNA2 (karyopherin subunit alpha 2)
- MAFF (MAF bZIP transcription factor F)
- MAPRE2 (microtubule associated protein RP/EB family member 2)
- MEF2C (myocyte enhancer factor 2C)
- MGLL (monoglyceride lipase)
- MT2A (metallothionein 2A)
- MYLK (myosin light chain kinase)
- NGFR (nerve growth factor receptor)
- NRCAM (neuronal cell adhesion molecule)
- PCNA (proliferating cell nuclear antigen)
- PICALM (phosphatidylinositol binding clathrin assembly protein)
- PMM2 (phosphomannomutase 2)
- PRKAB2 (protein kinase AMP-activated non-catalytic subunit beta 2)
- RBL2 (RB transcriptional corepressor like 2)
- RELA (RELA proto-oncogene, NF-kB subunit)
- RGS16 (regulator of G protein signaling 16)
- RGS2 (regulator of G protein signaling 2)
- RPL31 (ribosomal protein L31)
- RPS6KA3 (ribosomal protein S6 kinase A3)
- RUVBL2 (RuvB like AAA ATPase 2)
- SKIL (SKI like proto-oncogene)
- SMAD2 (SMAD family member 2)
- SNCA (synuclein alpha)
- SOD2 (superoxide dismutase 2)
- SOX4 (SRY-box transcription factor 4)
- SYNJ2 (synaptojanin 2)
- TBP (TATA-box binding protein)
- TGFB2 (transforming growth factor beta 2)
- TGFBR1 (transforming growth factor beta receptor 1)
- TOMM22 (translocase of outer mitochondrial membrane 22)
- UBE2B (ubiquitin conjugating enzyme E2 B)

Study: PMC2761008
Link: https://pfocr.wikipathways.org/figures/PMC2761008__F2.html
